Organism: Bos taurus
Source: Gene Ontology annotations
Aspect: molecular function
Evidence codes: IBA biological aspect of ancestor; IEA electronic annotation; ISS sequence or structural similarity

Genes annotated directly (3):
- CASTOR1: enables, IEA; ISS; IBA
- TM4SF5 (transmembrane 4 L six family member 5): enables, ISS
- SLC7A6 (solute carrier family 7 member 6): enables, IEA

GO term: arginine binding
Binding to 2-amino-5-(carbamimidamido)pentanoic acid.
Identifier: GO:0034618
Synonyms: Arg binding
Parent terms: is a amino acid binding; is a carboxylic acid binding; is a cation binding
